nucleosome organization
Nakaseomyces glabratus CBS 138, Gene Ontology annotations

A process that is carried out at the cellular level which results in the assembly, arrangement of constituent parts, or disassembly of one or more nucleosomes.

Identifier: GO:0034728
Synonyms: nucleosome organisation
Parent terms: is a chromatin remodeling; is a protein-DNA complex organization
Child terms with annotated genes: nucleosome assembly (3)
Aspect: biological process
Evidence codes: IEA electronic annotation

Genes annotated directly (2):
- CAGL0C03047g: acts upstream of or within, IEA
- CAGL0L11352g: acts upstream of or within, IEA

Further genes annotated to more specific terms (3):
CAGL0G00528g, CAGL0L05412g, CAGL0M02783g
